Organism: Pseudomonas aeruginosa PAO1
Source: Gene Ontology annotations
Aspect: biological process
Evidence codes: IMP mutant phenotype

Genes annotated directly (1):
- amgR (osmolarity response regulator): involved in, IMP PMID:19706543

Further genes annotated to more specific terms (13):
ampR, aprA, armR, gltR, PA1261, PA2523, PA4857, PA5165, PA5166, PA5471, ppkA, psrA, typA

GO term: positive regulation of transport
Any process that activates or increases the frequency, rate or extent of the directed movement of substances (such as macromolecules, small molecules, ions) into, out of or within a cell, or between cells, by means of some agent such as a transporter or pore.
Identifier: GO:0051050
Synonyms: up regulation of transport; up-regulation of transport; upregulation of transport
Parent terms: is a positive regulation of biological process; is a regulation of transport
Regulates: positively regulates transport
Child terms with annotated genes: positive regulation of transporter activity (3); positive regulation of organic acid transport (2); positive regulation of transmembrane transport (1); positive regulation of monoatomic ion transport (1); positive regulation of secretion (5); positive regulation of protein transport (5); positive regulation of amine transport (1)
